# glutamine synthetase activity

Organism: Candida albicans SC5314
Source: Gene Ontology annotations
Aspect: molecular function
Evidence codes: IBA biological aspect of ancestor

Catalysis of the reaction: ATP + L-glutamate + NH4+ = ADP + H+ + L-glutamine + phosphate.

Genes annotated directly (1):
- GLN1 (glutamate--ammonia ligase): enables, IBA

Identifier: GO:0004356
Synonyms: glutamate-ammonia ligase activity
Parent terms: is a ammonia ligase activity
